abnormality of the ear
Homo sapiens, Harmonizome dataset HPO Gene-Disease Associations

An abnormality of the ear. (Human Phenotype Ontology, HP_0000598)

Link: http://compbio.charite.de/hpoweb/showterm?id=HP:0000598
Set type: phenotype
Association: gene-phenotype associations by mapping disease genes to disease phenotypes
Measurement: association by data aggregation

Genes (1159):
A2ML1, AAAS, ABCA12, ABCA4, ABCB6, ABCC11, ABCC8, ABCC9, ABCD1, ABCD3, ABHD12, ABHD5, ACAN, ACO2, ACOX1, ACP5, ACSL4, ACTB, ACTC1, ACTG1, ACTG2, ACTN2, ACVR1, ACY1, ADA2,
ADAMTS18, ADAMTSL2, ADCY1, ADGRV1, ADK, ADSL, AGA, AHDC1, AHI1, AIFM1, AIPL1, AK2, AKT1, ALDH18A1, ALG11, ALG3, ALMS1, ALOX12B, ALOXE3, ALX1, ALX3, ALX4, AMER1, AMMECR1, ANK1,
ANKH, ANKRD11, ANOS1, ANTXR1, AP1S2, AP3B1, AP4E1, ARHGEF6, ARID1A, ARID1B, ARL13B, ARL2BP, ARL6, ARSB, ARSL, ARVCF, ARX, ASCL1, ASNS, ASPA, ASPM, ASXL1, ATIC, ATP1A2, ATP1A3,
ATP6V0A2, ATP6V0A4, ATP6V1B1, ATP7A, ATPAF2, ATR, ATRIP, ATRX, B3GALNT2, B3GAT3, B3GLCT, B3GNT1, B4GALT7, B9D1, B9D2, BAG3, BAZ1B, BBIP1, BBS1, BBS10, BBS12, BBS2, BBS4, BBS5, BBS7,
BBS9, BCAP31, BCOR, BCR, BCS1L, BDNF, BEAN1, BEST1, BHLHA9, BLM, BLNK, BMP1, BMP15, BMP2, BMP4, BMPER, BPNT2, BRAF, BRCA2, BRIP1, BRWD3, BSND, BTD, BTK, BTRC,
BUB1, BUB1B, BUB3, C12orf57, C4A, CA4, CACNA1A, CALM1, CAMKMT, CAMTA1, CANT1, CASK, CASQ2, CATSPER2, CBL, CC2D2A, CCBE1, CCDC22, CCDC39, CCDC40, CCDC50, CCDC8, CCNQ, CD151, CD19,
CD3D, CD3E, CD79A, CD79B, CD81, CD96, CDC6, CDH23, CDHR1, CDK5RAP2, CDKN1C, CDT1, CEP152, CEP290, CEP41, CEP57, CERKL, CERS3, CFAP298, CFAP418, CFI, CHCHD10, CHD7, CHL1, CHN1,
CHRNA1, CHRNA7, CHRND, CHRNE, CHRNG, CHST14, CHST3, CHSY1, CHUK, CIB2, CILK1, CISD2, CITED2, CLCF1, CLCN7, CLCNKA, CLCNKB, CLDN14, CLIC2, CLIP2, CLPP, CLRN1, CNGA1, CNGB1, CNTN4,
COA5, COCH, COG1, COL10A1, COL11A1, COL11A2, COL1A1, COL1A2, COL2A1, COL3A1, COL4A1, COL4A3, COL4A4, COL4A5, COL4A6, COL5A1, COL5A2, COL6A1, COL6A2, COL6A3, COL7A1, COL9A1, COL9A2, COL9A3, COLEC11,
COMT, COQ2, COQ6, COX10, COX14, COX15, COX20, COX6B1, COX7B, CPAP, CPLANE1, CPT2, CR2, CRB1, CRBN, CREBBP, CRKL, CRLF1, CRPPA, CRX, CRYAB, CSPP1, CSRP3, CTC1, CTLA4,
CTNND2, CTSA, CTSD, CUL7, CYBA, CYBB, CYP4F22, DCAF17, DCHS1, DCLRE1C, DDX11, DES, DHCR24, DHCR7, DHDDS, DHODH, DIABLO, DIAPH1, DIAPH3, DIS3L2, DKC1, DLL3, DLX5, DMD, DMP1,
DNAAF1, DNAAF11, DNAAF2, DNAAF3, DNAAF5, DNAI1, DNAI2, DNAL1, DNASE1L3, DNMT1, DNMT3B, DOCK6, DOCK7, DOCK8, DOK7, DOLK, DPP6, DRC1, DRC2, DSE, DSG2, DSPP, DST, DUSP6, DUX4,
EBP, ECE1, EDN1, EDN3, EDNRB, EFEMP2, EFNB1, EFTUD2, EHMT1, EIF2AK3, EIF4A3, ELAC2, ELN, EPG5, EPHX1, EPOR, ERCC1, ERCC2, ERCC3, ERCC4, ERCC5, ERCC6, ERCC8, ERF, ESCO2,
ESPN, ESRRB, ETFA, ETFB, ETFDH, EVC, EVC2, EXT1, EYA1, EYA4, EYS, EZH2, FAM111A, FAM161A, FAM20C, FANCA, FANCB, FANCC, FANCD2, FANCE, FANCF, FANCG, FANCI, FANCL, FANCM,
FARS2, FASTKD2, FAT4, FBN1, FBN2, FBXL4, FBXW4, FCGR3A, FERMT1, FEZF1, FGD1, FGF10, FGF17, FGF20, FGF3, FGF8, FGF9, FGFR1, FGFR2, FGFR3, FHL2, FIG4, FKBP14, FKRP, FKTN,
FLII, FLNA, FLNB, FLRT3, FMR1, FOXC1, FOXG1, FOXI1, FOXL2, FOXRED1, FRAS1, FREM2, FRG1, FSCN2, FSHR, FTO, FUCA1, G6PC3, GAA, GABRD, GALC, GALE, GALNS, GATA1, GATA2,
GATA3, GATA4, GATA5, GATA6, GATAD1, GBA1, GBA2, GCDH, GCK, GDF1, GDF3, GDF5, GDF6, GDNF, GFER, GIPC3, GJA1, GJA5, GJB1, GJB2, GJB3, GJB4, GJB6, GJC2, GK,
GLA, GLB1, GLE1, GLI2, GLI3, GLUL, GLYCTK, GMPPA, GMPPB, GNAI3, GNAQ, GNAS, GNE, GNPTAB, GNPTG, GNS, GP1BB, GPC3, GPC4, GPC6, GPSM2, GRHL2, GRIP1, GRXCR1, GSC,
GSDME, GTF2I, GTF2IRD1, GUCA1B, GUCY2D, GUSB, H19, HARS1, HARS2, HBA1, HBA2, HBB, HCCS, HDAC4, HDAC6, HDAC8, HES7, HESX1, HGD, HGF, HGSNAT, HHAT, HIRA, HLA-B, HLA-DPB1,
HMGB3, HNF1B, HOXA1, HOXA11, HOXA13, HOXA2, HOXB1, HOXD13, HRAS, HS6ST1, HSD17B10, HSD17B4, HSPG2, HYAL1, HYDIN, HYLS1, ICOS, IDH3B, IDS, IDUA, IFT27, IGBP1, IGF1, IGHM, IGLL1,
IKBKG, IL10, IL12RB2, IL17RD, IL1RAPL1, IL23R, IL2RG, IL7R, ILDR1, IMPDH1, IMPG2, INPP5E, INS, INSR, IQCB1, IRX5, ITCH, ITGA8, ITM2B, JAG1, JAGN1, JAK2, JUP, KANSL1, KARS1,
KAT6B, KCNA1, KCNAB2, KCNE1, KCNE5, KCNJ1, KCNJ10, KCNJ11, KCNJ13, KCNJ2, KCNQ1, KCNQ1OT1, KCNQ4, KCTD1, KDM5C, KDM6A, KIF11, KIF22, KIF7, KIFBP, KISS1R, KIT, KIZ, KLHL7, KLLN,
KMT2A, KMT2D, KRAS, L1CAM, L2HGDH, LAMA4, LARGE1, LARS2, LBR, LCA5, LDB3, LEMD3, LETM1, LFNG, LHFPL5, LHX1, LHX3, LIFR, LIG4, LIMK1, LIPN, LMBRD1, LMNA, LMNB1, LMNB2,
LMX1B, LOXHD1, LRAT, LRBA, LRP2, LRP4, LRP5, LRRC8A, LRTOMT, LZTFL1, MAK, MAN2B1, MANBA, MAP2K1, MAP2K2, MAPK1, MARS2, MARVELD2, MASP1, MBD5, MBTPS2, MECP2, MED12, MEF2C, MEFV,
MEGF8, MEIS2, MEOX1, MERTK, MESP2, MFN2, MGAT2, MGP, MID2, MIR96, MITF, MKKS, MKS1, MMACHC, MMP2, MOGS, MPL, MPLKIP, MPST, MPZ, MRPS16, MRPS22, MS4A1, MT-ATP8, MT-CO1,
MT-CO2, MT-CO3, MT-ND1, MT-ND4, MT-ND5, MT-ND6, MT-TE, MT-TF, MT-TH, MT-TK, MT-TL1, MT-TP, MT-TQ, MT-TS1, MT-TS2, MT-TW, MVK, MYBPC3, MYCN, MYD88, MYH14, MYH3, MYH6, MYH7, MYH9,
MYO15A, MYO1A, MYO3A, MYO6, MYO7A, MYPN, NAA10, NAGA, NAGLU, NALCN, NBN, NCF1, NCF2, NCF4, NDE1, NDP, NDRG1, NDUFA1, NDUFA10, NDUFA11, NDUFA12, NDUFA2, NDUFA9, NDUFAF1, NDUFAF2,
NDUFAF3, NDUFAF4, NDUFAF5, NDUFAF6, NDUFB3, NDUFB9, NDUFS1, NDUFS2, NDUFS3, NDUFS4, NDUFS6, NDUFS7, NDUFS8, NDUFV1, NDUFV2, NEB, NECTIN1, NEK2, NELFA, NEU1, NEXN, NF1, NF2, NFIX, NFKB2,
NHP2, NHS, NIN, NIPAL4, NIPBL, NKX2-5, NLRP12, NLRP3, NMNAT1, NOD2, NOG, NOP10, NOTCH2, NOTCH3, NPHP1, NR2E3, NR4A2, NR5A1, NRAS, NRL, NRTN, NSD1, NSD2, NSDHL, NSMF,
NSUN2, NUBPL, OBSL1, OCLN, OCRL, ODAD1, ODAD2, OFD1, OPA1, OPHN1, ORC1, ORC4, ORC6, OTOA, OTOF, OTOGL, OTX2, P2RX2, PAFAH1B1, PAK3, PALB2, PAX1, PAX2, PAX3, PAX6,
PCARE, PCDH15, PCNT, PCYT1A, PDE4D, PDE6A, PDE6B, PDE6D, PDE6G, PDGFB, PDK3, PDZD7, PEPD, PET100, PEX1, PEX10, PEX11B, PEX12, PEX13, PEX14, PEX16, PEX19, PEX2, PEX26, PEX3,
PEX5, PEX6, PEX7, PGAP1, PGM3, PHEX, PHF6, PHGDH, PHOX2B, PHYH, PIEZO2, PIGA, PIGL, PIGN, PIGV, PIK3CA, PIK3R1, PITX2, PJVK, PKHD1, PLA2G6, PLCB4, PLEC, PLG, PLN,
PLOD3, PLP1, PMM2, PMP22, PNP, PNPLA1, PNPLA2, PNPT1, POC1A, POLA1, POLD1, POLG, POLR1C, POLR1D, POMGNT1, POMGNT2, POMK, POMT1, POMT2, POR, PORCN, POU3F4, POU4F3, PPM1B, PQBP1,
PRCD, PRDM16, PRDM5, PREPL, PRKAR1A, PRKCD, PROK2, PROKR2, PROM1, PRPF3, PRPF31, PRPF4, PRPF6, PRPF8, PRPH2, PRPS1, PRRT2, PRRX1, PRTN3, PSAT1, PSEN1, PSEN2, PSMB8, PSMC3IP, PTCH1,
PTDSS1, PTEN, PTF1A, PTH1R, PTPN11, PTPN22, PTPRC, PTPRQ, PXDN, PYCR1, QARS, RAB18, RAB23, RAB3GAP1, RAB3GAP2, RAB40AL, RAD21, RAD51C, RAF1, RAG1, RAG2, RAI1, RAPSN, RARB, RB1,
RBBP8, RBM10, RBM20, RBM8A, RBP3, RD3, RDH12, RDX, RECQL4, RET, RFC2, RGR, RHO, RIPK4, RIT1, RLBP1, RMND1, RMRP, RNASEH2A, RNASET2, RNU4ATAC, ROBO3, ROM1, ROR2, RP1,
RP2, RP9, RPE65, RPGR, RPGRIP1, RPGRIP1L, RPL26, RPL35A, RPS6KA3, RRM2B, RTEL1, RUNX2, RXYLT1, RYR2, SAG, SALL1, SALL4, SATB2, SBF2, SC5D, SCARF2, SCN1A, SCN5A, SDCCAG8, SDHA,
SDHAF2, SDHB, SDHC, SDHD, SEM1, SEMA3A, SEMA3E, SEMA4A, SEMA5A, SEPTIN9, SERAC1, SERPINB6, SETBP1, SF3B4, SGCD, SGSH, SH2B3, SH3PXD2B, SH3TC2, SHANK3, SHOC2, SIM1, SIX1, SIX5, SIX6,
SKI, SKIC3, SLC12A6, SLC16A2, SLC17A8, SLC19A2, SLC25A4, SLC26A2, SLC26A4, SLC26A5, SLC29A3, SLC2A10, SLC33A1, SLC35C1, SLC3A1, SLC4A11, SLC52A2, SLC52A3, SLC6A8, SLC7A14, SLC9A6, SLCO5A1, SLITRK6, SLX4, SMAD4,
SMARCA4, SMARCB1, SMARCE1, SMC1A, SMC3, SMCHD1, SMOC1, SMPX, SMS, SNAI2, SNAP29, SNRNP200, SNX10, SOS1, SOST, SOX10, SOX11, SOX2, SOX3, SOX9, SPAG1, SPATA7, SPRED1, SPRY4, SPTLC1,
SQSTM1, SRCAP, SRD5A3, ST3GAL5, STAC3, STAMBP, STAT3, STAT4, STRA6, STRC, SUCLA2, SUCLG1, SULF1, SUMF1, SURF1, SYNE4, TACO1, TACR3, TAFAZZIN, TAP1, TAP2, TAPBP, TBC1D20, TBC1D24, TBCE,
TBL2, TBX1, TBX15, TBX2, TBX22, TBX4, TBX6, TCAP, TCF12, TCF3, TCF4, TCIRG1, TCOF1, TCTN1, TCTN2, TCTN3, TECTA, TERC, TERT, TET2, TFAP2A, TFAP2B, TGFB1, TGM1, THPO,
THRB, TIMM8A, TINF2, TK2, TLR4, TMC1, TMCO1, TMEM138, TMEM216, TMEM231, TMEM237, TMEM67, TMEM70, TMIE, TMPO, TMPRSS3, TNFRSF11A, TNFRSF11B, TNFRSF13B, TNFRSF13C, TNFRSF1A, TNFSF11, TNFSF12, TNNC1, TNNI2,
TNNI3, TNNT2, TNNT3, TNXB, TOPORS, TP63, TPK1, TPM1, TPM2, TPRN, TRDN, TRIM32, TRIOBP, TRPS1, TRPV3, TRPV4, TSHZ1, TSPEAR, TTC19, TTC8, TTI2, TTN, TTR, TUB, TUBB4A,
TUBGCP6, TULP1, TWIST1, TWNK, TXNRD2, TYMP, TYR, UBA1, UBE3B, UBR1, UFD1, UGT1A1, UMPS, UNC119, UPF3B, USB1, USH1C, USH1G, USH2A, VCL, VHL, VIPAS39, VPS13B, VPS33B, VSX1,
WAS, WASHC5, WDPCP, WDR11, WDR19, WDR35, WFS1, WHRN, WIPF1, WNT10B, WNT3, WNT5A, WNT7A, WRAP53, WT1, XPA, XPNPEP3, XYLT1, YAP1, YWHAE, ZBTB18, ZBTB20, ZBTB24, ZC4H2, ZDHHC9,
ZEB2, ZFPM2, ZIC2, ZMPSTE24, ZMYND10, ZNF423, ZNF469, ZNF513, ZNF81
